lewy body-like hyaline inclusion
Homo sapiens, Harmonizome dataset COMPARTMENTS Text-mining Protein Localization Evidence Scores

Cytoplasmic inclusion found in neurons. It consists of filaments and granular materials, exhibits a dense core with a rough peripheral halo and lacks a limiting membrane. The filaments of these inclusions are composed of approximately 15-25 nm granule-coated fibrils in association with normal 10-nm neurofilaments. (Gene Ontology, GO_0097416)

Set type: cellular component
Association: protein-cellular component associations from automated text-mining of biomedical literature
Measurement: association by text-mining

Genes (15):
- SOD2 (superoxide dismutase 2)
- CCS (copper chaperone for superoxide dismutase)
- TARDBP (TAR DNA binding protein)
- BBS2 (Bardet-Biedl syndrome 2)
- GLG1 (golgi glycoprotein 1)
- PRDX2 (peroxiredoxin 2)
- CNOT2 (CCR4-NOT transcription complex subunit 2)
- DVL1 (dishevelled segment polarity protein 1)
- UBE3A (ubiquitin protein ligase E3A)
- HTRA2 (HtrA serine peptidase 2)
- ELANE (elastase, neutrophil expressed)
- FUS (FUS DNA/RNA binding protein)
- CST3 (cystatin C)
- CRYAB (crystallin alpha B)
- MET (MET proto-oncogene, receptor tyrosine kinase)
